abnormal pulmonary valve development
Mus musculus, Mouse Genome Informatics, Mammalian Phenotype annotations of single-gene genotypes

anomaly in the progression of the pulmonary valve over time, from its formation to the mature structure

Identifier: MP:0031555
Synonyms: abnormal pulmonic valve development; abnormal right arterial valve development; abnormal right semi-lunar valve development; abnormal right semilunar valve development
Parent terms: is a abnormal pulmonary valve morphology; is a abnormal semilunar valve development

Genes whose perturbation gives this phenotype (2):
- Hbegf (heparin-binding EGF-like growth factor): Hbegf<tm1Dcl>/Hbegf<tm1Dcl> PMID:12773386
- Adam19 (ADAM metallopeptidase domain 19): Adam19<tm1Asf>/Adam19<tm1Asf> PMID:14975714
